Relations of Homo sapiens GLIPR2 in curated interaction databases, through Pathway Commons

GLIPR2 interacts with ANKRD12 (BioGRID) [PMID 26186194]; BECN1 (IntAct/DIP) [PMID 23364696]; CAV1 (BioGRID) [PMID 11865038]; CDV3 (BioGRID) [PMID 22939629]; ELAVL1 (BioGRID) [PMID 19322201]; ESR2 (BioGRID) [PMID 29509190]; EZH2 (BioGRID) [PMID 36517590]; FBXO7 (BioGRID) [PMID 27503909]; HASPIN (IntAct/BioGRID) [PMID 32707033]; KRTAP10-3 (BioGRID) [PMID 25416956]; MAPT (IntAct) [PMID 35063084]; MYC (BioGRID) [PMID 35013218]; PNMA5 (BioGRID) [PMID 25416956]; SVIL (BioGRID) [PMID 12202484]; TRIM67 (BioGRID) [PMID 36215168]; VAMP5 (IntAct/BioGRID) [PMID 30833792]; ZBTB18 (IntAct) [PMID 35800763].